# sensitive to chloramphenicol

Organism: Schizosaccharomyces pombe
Source: PomBase single-locus phenotype annotations

A phenotype observed in the vegetative growth phase of the life cycle in which cells show increased sensitivity to chloramphenicol. Cells stop growing (and may die) at a concentration of chloramphenicol that allows wild type cells to grow.

Genes whose perturbation gives this phenotype (1):
- erg4 (C-24(28) sterol reductase Erg4): erg4delta (deletion, cell growth assay) PMID:1320960

Identifier: FYPO:0000100
Synonyms: hypersensitive to chloramphenicol; sensitive to chloramphenicol during vegetative growth
Parent terms: is a increased sensitivity to chemical during vegetative growth
